# Dcc

Organism: Mus musculus
Source: miEAA, miRTarBase mature

microRNAs (4):
mmu-miR-15a-5p, mmu-miR-328-3p, mmu-miR-1903, mmu-miR-5101
